Organism: Nakaseomyces glabratus CBS 138
Source: Gene Ontology annotations
Aspect: cellular component
Evidence codes: IEA electronic annotation

Genes annotated directly (1):
- CAGL0M08008g: located in, IEA

Further genes annotated to more specific terms (1):
CAGL0K00869g

GO term: endosome membrane
The lipid bilayer surrounding an endosome.
Identifier: GO:0010008
Synonyms: endosomal membrane
Parent terms: is a cytoplasmic vesicle membrane; is a bounding membrane of organelle; part of endosome
Child terms with annotated genes: ESCRT I complex (1)
